Organism: Caenorhabditis elegans
Source: Alliance of Genome Resources disease annotations
Evidence codes: IEA electronic annotation

Associated genes (1):
- clh-5 (Chloride channel protein): implicated via orthology, IEA based on CLCN4 (Hsa)

Disease: Raynaud-Claes syndrome
A syndromic X-linked intellectual disability characterized by borderline to severe intellectual disability, impaired language development, and variable additional features including; behavioral problems, psychiatric disorders, seizures, progressive ataxia, brain abnormalities, and facial dysmorphisms that has material basis in heterozygous or hemizygous mutation in the CLCN4 gene on chromosome Xp22.2.
Identifier: DOID:0112060
Synonyms: CLCN4-RELATED CONDITION; CLCN4-RELATED DISORDER; CLCN4-RELATED X-LINKED INTELLECTUAL DISABILITY SYNDROME; INTELLECTUAL DISABILITY, X-LINKED 49; mental retardation, X-linked 15; mental retardation, X-linked 49
Parent terms: is a syndromic X-linked intellectual disability; is a X-linked dominant disease
